Organism: Canis lupus familiaris
Source: Gene Ontology annotations
Aspect: biological process
Evidence codes: IBA biological aspect of ancestor; IEA electronic annotation

Genes annotated directly (3):
- CACNG5 (calcium voltage-gated channel auxiliary subunit gamma 5): involved in, IEA
- GPHN (gephyrin): involved in, IEA
- DLG4 (discs large MAGUK scaffold protein 4): involved in, IEA

Genes annotated directly: involved in, IBA; IEA (5):
CACNG2 CACNG3 CACNG4 CACNG7 CACNG8

GO term: postsynaptic neurotransmitter receptor diffusion trapping
The process by which diffusing neurotransmitter receptor becomes trapped at the postsynaptic specialization membrane. This is typically due to interaction with components of the post-synaptic specialization.
Identifier: GO:0098970
Parent terms: is a receptor localization to synapse; is a regulation of postsynaptic membrane neurotransmitter receptor levels; is a neurotransmitter receptor diffusion trapping
